regulation of Toll signaling pathway
Xenopus tropicalis, Gene Ontology annotations

Any process that modulates the frequency, rate or extent of the Tl signaling pathway.

Identifier: GO:0008592
Synonyms: regulation of Tl signaling pathway; regulation of Tl signalling pathway; regulation of Toll signalling pathway
Parent terms: is a regulation of signal transduction
Regulates: regulates Toll signaling pathway
Aspect: biological process
Evidence codes: IEA electronic annotation

Genes annotated directly (2):
- peli1 (pellino E3 ubiquitin protein ligase 1): acts upstream of or within, IEA
- peli2 (pellino E3 ubiquitin protein ligase family member 2): acts upstream of or within, IEA
